Organism: Danio rerio
Source: Gene Ontology annotations
Aspect: molecular function
Evidence codes: IBA biological aspect of ancestor; IEA electronic annotation

Genes annotated directly (2):
- p2ry1: enables, IBA
- p2ry11: enables, IEA; IBA

GO term: G protein-coupled ATP receptor activity
Combining with ATP and transmitting the signal across the membrane by activating an associated G-protein; promotes the exchange of GDP for GTP on the alpha subunit of a heterotrimeric G-protein complex.
Identifier: GO:0045031
Parent terms: is a G protein-coupled purinergic nucleotide receptor activity
